Organism: Bos taurus
Source: Gene Ontology annotations
Aspect: biological process
Evidence codes: IBA biological aspect of ancestor; IEA electronic annotation

Genes annotated directly (2):
- DNAAF19: involved in, IBA
- CCDC39 (coiled-coil domain 39 molecular ruler complex subunit): involved in, IEA; IBA

Genes annotated directly: involved in, IEA (6):
- DNAAF11
- DNAH2 (dynein axonemal heavy chain 2)
- DNAH12 (dynein axonemal heavy chain 12)
- DNAAF4
- DNAAF1
- DNAAF6

Genes annotated directly: involved in, IBA; IEA (4):
DNAAF5, DNAH3, DNAH7, ZMYND10

GO term: inner dynein arm assembly
The aggregation, arrangement and bonding together of a set of components to form an axonemal dynein inner arm, an inner arm structure present on the outer doublet microtubules of ciliary and flagellar axonemes.
Identifier: GO:0036159
Synonyms: IDA assembly
Parent terms: is a axonemal dynein complex assembly
